Phenotype: resistance to beta-glucanase
Species: Schizosaccharomyces pombe
Database: PomBase single-locus phenotype annotations
Description: An increased chemical resistance phenotype observed in the vegetative growth phase of the life cycle in which cells grow in the presence of a higher concentration of beta-glucanase, any enzyme that degrades cell wall polysaccharides by hydrolyzing beta-glucan linkages, than normal.
Identifier: FYPO:0003492
Synonyms: resistance to beta-glucanase during vegetative growth; resistant to beta-glucanase
Parent terms: is a increased resistance to chemical during vegetative growth

Genes whose perturbation gives this phenotype (2):
- scw1 (RNA-binding protein Scw1): scw1-1 (unknown, Not assayed or wild type, microscopy) PMID:12242222; scw1delta (deletion, microscopy) PMID:12242222
- psu1 (beta-glucosidase Psu1): psu1+ (wild_type, Knockdown, cell growth assay) PMID:10462482
